Organism: Caenorhabditis elegans
Source: WormEnrichr library GO Biological Process 2018
Set type: genes annotated to a Gene Ontology biological process

Genes (11):
C33A11.2, daf-15, depd-5, F11E6.6, hlh-30, pcm-1, raga-1, ragc-1, unc-51, W03A5.2, Y105C5A.24

Gene list: regulation of cellular catabolic process (GO:0031329)
